# transmembrane transport (GO:0055085)

Organism: Caenorhabditis elegans
Source: WormEnrichr library Coexpression Predicted GO Biological Process 2018
Set type: genes predicted for the term from their co-expression with genes already linked to it

Genes (200):
aat-5, abts-3, acr-12, acr-2, acy-1, acy-2, aex-3, aex-6, amt-3, avr-14, bbs-8, bug-1, cab-1, cal-4, camt-1, cat-1, cca-1, ccb-1, cdka-1, cdkl-1, ceh-18, cha-1, che-12, cho-1, cka-2,
ckk-1, ckr-2, clip-1, cmk-1, cpna-4, cpna-5, cwp-5, daf-37, daf-7, deg-3, dgk-1, dlk-1, dop-1, dop-2, dop-3, dop-5, dyc-1, dyn-1, eat-4, egl-19, egl-2, egl-21, egl-23, egl-36, egl-47,
egl-8, F10E7.9, F21D12.3, F43C9.2, F54C9.7, flp-1, flp-11, flp-18, flp-9, frm-3, gar-1, gar-2, gar-3, gbb-1, gbb-2, gcy-32, gcy-8, glc-3, glr-1, glr-5, gnrr-4, gpa-3, gpa-7, gpcp-1, hif-1,
ida-1, inpp-1, irk-1, jnk-1, jph-1, kcc-2, kcnl-2, kin-1, kin-2, kin-29, klu-1, klu-2, kvs-1, lev-1, lgc-30, lgc-38, lgc-39, lgc-4, lgc-41, lgc-46, lgc-50, lgc-56, lgc-57, lgc-58, lim-4,
lin-2, lite-1, lron-14, madd-4, marc-5, mec-1, mec-17, mec-18, mec-2, mec-3, mec-4, mec-7, mec-9, mgl-2, mgl-3, mod-1, mps-1, nca-2, ncx-4, ncx-5, nlp-1, nlp-14, nmr-1, npr-16, npr-18,
npr-27, npr-28, npr-3, olrn-1, pde-1, pde-4, pdfr-1, plc-1, ptl-1, qui-1, rab-3, rab-37, rbf-1, rga-6, rgs-3, rimb-1, sad-1, saeg-1, sbt-1, scd-2, ser-2, ser-7, slo-1, slo-2, snet-1,
sng-1, snn-1, snt-1, snt-3, snt-4, snt-7, sol-1, sulp-1, syd-1, tag-180, tax-6, tbc-16, tbc-18, tbc-8, tig-2, tmc-1, tom-1, tpa-1, trk-1, trp-1, trp-2, twk-17, twk-29, twk-43, twnk-1,
tyra-2, tyra-3, ubc-17, unc-10, unc-103, unc-104, unc-13, unc-14, unc-17, unc-18, unc-2, unc-25, unc-36, unc-4, unc-41, unc-43, unc-47, unc-49, unc-58, unc-7, unc-77, unc-79, unc-8, unc-80, unc-9
